# PMC8185471-mmc6.xlsx-up- And Downregulated genes-Unnamed 5

Organism: Homo sapiens
Source: Enrichr library Rummagene signatures
Set type: gene sets mined from supplementary tables of open-access papers
Resource: https://rummagene.com/

Labelled up (255):
ABCC12, ABHD12B, ABRAXAS1, ACOT11, ACVR1, ADAMTS14, ADGRV1, AGAP1, AGL, ALG10, ALG10B, APBB2, AR, ARHGAP36, ARHGEF26, ARRB1, ATG2B, ATP11C, BARD1, BCOR, BEND3, BLTP3A, BOD1L1, BRIP1, BTAF1,
CACHD1, CALB1, CAPN5, CC2D2A, CD38, CD83, CDC7, CDH23, CENPA, CEP83, CFAP95, CHST2, CMYA5, CNMD, CREBL2, CRYBG3, CTH, CXCR4, DCP2, DDX11, DDX11L8, DDX12P, DMRTA1, DMRTA2, DNAH11,
DOCK3, DOCK4, DTWD2, DZANK1, EDA2R, EEIG2, EGFR, EMB, ENPP5, EOGT, EPB41L2, ERCC6, ERCC6L, ERICH1, ESCO1, FADD, FAM124B, FAM241A, FAN1, FAR2, FBP1, FGD6, FGF13, FGFBP3, FHIP1A,
FIGNL1, FOXI3, FOXN2, FRMPD3, FZD10, FZD5, GABRA6, GABRP, GAS1, GFRA1, GINS1, GNPTAB, GPAM, GRK3, HAUS7, HECW2, HHLA1, HLF, HOMER2, HYCC1, HYI, IBA57, ICA1, IGSF1, INO80D,
IPMK, IRF4, ITGA9, IVD, KCNB1, KCNC4, KLF8, KLHL42, KMT2A, L1TD1, LARP1B, LDHB, LDLRAP1, LONRF1, LRIG1, LRP6, LRRTM1, LUC7L3, MAN1C1, MB21D2, MDM4, MDN1, METTL16, MFAP3L, MFSD8,
MSC, MSH2, MST1R, MTCL1, MTERF1, MTHFS, MYL9, MYO10, N4BP3, NAA16, NALF2, NANOS1, NCAPG, NEDD4, NFKB2, NR5A1, NR6A1, NRK, OCLN, OLFML3, OTULIN, OXTR, PARPBP, PCDH1, PCMTD1,
PDE5A, PDP2, PEG10, PGM2, PHC1, PHIP, PLA2R1, PLCE1, PLCXD1, PLS3, PMAIP1, PNPT1, POLH, PPARGC1B, PPAT, PPP2R1B, PRDM1, PRRG1, PRUNE2, PTBP2, PTPN3, PTPN4, PVRIG, QSER1, QTRT2,
RAPH1, RASSF3, RBAK, RBM19, RCBTB2, REST, RIF1, RNF125, RPAP2, RPRD1A, SDK2, SFN, SFXN5, SH3D19, SIAH3, SKIL, SLC16A2, SLC16A9, SLC18A2, SLC25A36, SLC35B4, SLC45A4, SLC5A7, SLC60A2, SLC6A7,
SMARCAD1, SMC6, SNAPC3, SNX27, SOSTDC1, SOX4, SPATA6L, SPIN4, SSUH2, ST8SIA5, STARD8, STK32B, TAB3, TACR1, TBC1D23, TBX22, TENT5B, TET1, TET2, TFCP2L1, THBS2, THY1, TMEFF2, TMEM131, TMEM144,
TPD52, TRANK1, TRIM2, TRIM61, TRIM71, TRPV1, TRPV3, TSPAN7, TTYH1, UCP2, UHRF2, ULK4, USP28, USP9Y, VASH1, VASH2, VAV2, VSIG10, WDR44, WNT3, XPO1, YEATS4, ZBTB10, ZC3H12C, ZFP42,
ZNF202, ZNF292, ZNF638, ZNF770, ZSWIM3

Study: PMC8185471
